Organism: Homo sapiens
Source: DisGeNET, all sources
Class: Disease or Syndrome

Score below 0.1, mostly text-mined (8):
- LTB4R (leukotriene B4 receptor)
- CCN2 (cellular communication network factor 2)
- IL5 (interleukin 5)
- LTB (lymphotoxin beta)
- MMP9 (matrix metallopeptidase 9)
- RARRES2 (retinoic acid receptor responder 2)
- TNF (tumor necrosis factor)
- MIR185 (microRNA 185)

Disease: Severe persistent asthma
UMLS: C1960048
